Relations of Homo sapiens CSAD in MSigDB transcription factor motif sets, through Pathway Commons

CSAD has its expression controlled by AR; CEBPA; ELK1; ETS1; ETV7; FOXA1; FOXD3; FOXO1; GABPA; GABPB1; GABPB2; GFI1; IRF1; IRF2; IRF8; MAZ; MYB; POU1F1; RORA; SP1; SPI1; SRY; YY1; ZEB1.